Gene list: PRKACB
Species: Homo sapiens
Database: Harmonizome dataset Pathway Commons Protein-Protein Interactions
Description: protein kinase, cAMP-dependent, catalytic, beta. The protein encoded by this gene is a member of the serine/threonine protein kinase family. The encoded protein is a catalytic subunit of cAMP (cyclic AMP)-dependent protein kinase, which mediates signalling though cAMP. cAMP signaling is important to a number of processes, including cell proliferaton and differentiation. Multiple alternatively spliced transcript variants encoding distinct isoforms have been observed. [provided by RefSeq, Jul 2014] (NCBI Entrez Gene Database, 5567)
Link: http://www.ncbi.nlm.nih.gov/gene/5567
Set type: interacting protein
Association: protein-protein associations from low-throughput or high-throughput protein-protein interaction data
Measurement: association by data aggregation

Genes (483):
ARPC4, ACVR1B, IDH1, PDCD6IP, FLNA, HNRNPM, AKAP9, PAICS, KCNK3, XPO4, RPS6, PRR4, EIF3H, CPSF6, GRM2, SMARCB1, STAT3, VAPB, ADK, ACTG2, PFDN1, MAPK1, CNOT11, KIF5B, SART3,
LPCAT2, DDB1, ARHGAP4, SUN2, CACNA1A, TNPO2, RCAN1, ACLY, PSMC3, DDOST, PPP2CB, KIF5A, ATP1A4, HSPA9, AHCY, CARD9, ITPR2, AKAP5, CSF2RA, DLST, ATP5F1B, TECR, PPP1R1B, RPLP0, OTULINL,
RYR2, BUB3, PRKAR2B, PHKG2, IPO8, SFXN3, EIF3B, CUL4A, ATAD1, ATP2B2, NXPE4, SLC1A5, AGPAT5, BABAM2, PKIA, CANX, PPT1, FAF2, IL3, GMPS, TRAP1, GNAI2, CCT3, ELMO2, HARS1,
DNM2, XPO1, DYNLL1, CYFIP2, PSMD11, PRKCB, VAMP1, CSNK2A1, LMAN2, KCNB1, NCK1, RPS6KA1, MSH2, NEK9, ATP2A3, ATP2A2, CAPN2, NIBAN1, PRKAR1A, HSP90AB1, CDC37, PFKFB1, PXN, ERGIC3, CYRIA,
TNPO1, NCK2, FASN, PLAA, EIF4A1, EIF3D, PDHB, LRPPRC, KIFBP, ATP1A2, ACTN3, PITX2, ADCY10, COPA, RPL27A, PSMC6, ADCY8, USP15, DARS1, EIF4G3, PLIN1, ADCY2, CSDE1, ARFGAP1, SRPRA,
SCFD2, PDHA1, GNAI3, AKAP1, ALDH1L2, CYFIP1, EEF2, ARHGEF2, DYNC1I2, ADCY3, MYH9, KPNB1, DNAJC9, ITGB1, CAP1, IPO5, FAR1, UBA7, ACTG1, SEC23B, SUFU, ACTR3, PPP1CA, CCT2, IPO9,
DCTN2, HAT1, LPCAT1, PSMC5, AP1B1, PSMD13, SCYL1, VCP, ATL3, AP2B1, TRIP13, NCSTN, TIMM50, QARS, DNAJA1, TNP1, PFKP, IMPDH2, CCT6A, SUMO1, NCAPG, SCAMP3, TUBB3, DYNC1LI2, TUBB4A,
MCM2, TUBAL3, ITPR3, GRK2, MLXIPL, GLI1, KTN1, IKBIP, ATP6V1B2, PHKA1, PLOD1, PCBP2, CTPS2, ATP2B3, ZMPSTE24, EIF3F, CREB3L4, ALDH18A1, PHKA2, DYRK1A, TARS1, MARS1, GFPT2, KIF5C, DOCK8,
CPT1A, BAG6, UBE3C, GSK3B, FDFT1, VEGFA, LARS1, IMMT, KCNC2, GALK1, POLD1, CSF2RB, SNAP29, PSMD3, RPS6KA3, COPG1, RRM1, ZWILCH, ARHGEF7, PPA2, ABCC8, HADHB, SPP1, NGFR, VDAC2,
PPP1CC, ATG7, LANCL1, HSP90B1, IL3RA, MAPRE1, CBFB, RARS1, EEF1D, PHKG1, HADHA, RPS6KA2, COLGALT1, CSF2, STXBP2, CAT, CREB5, VPS35, PLS1, OPLAH, PDC, XPOT, DHX15, ACTN1, AQP2,
TUBB8, CNOT10, PSMD12, PRKAR2A, CORO7, SDHA, NRDC, PABPC4, TP53RK, CAMK2D, GARS1, SNAP23, CUL4B, WASHC5, GNAT3, DHCR7, FKBP8, KARS1, ESYT2, SCCPDH, PRKACA, ATP6V1H, GNAS, SH3BP1, GNA12,
PFKL, KDR, MTA2, ARPC2, HSP90AB2P, MCM6, SLC25A24, SLC7A5, NDUFS1, MYO1F, ATAD3A, ATP1A3, LCP1, ADCY5, GNA13, HNRNPR, DNAJA2, NOS3, WDR77, VARS1, OGDH, GPR161, PDE4DIP, CCT7, PHGDH,
SQOR, AIMP1, IARS1, PSMD14, CSTF3, ADCY1, PLS3, XRCC6, VAMP2, LIPE, AKAP19, FN1, GART, ATP1A1, ITGA4, RAP1GAP2, TRIM28, NSF, CHI3L1, SF3A1, SEC63, VAPA, ATP2B1, VAMP3, PDE4B,
ADCY9, PRMT1, ALDH2, CALM1, CACNA1B, AP3B1, RNPEP, NCKAP1L, ATP6V1A, ITPR1, ERLIN2, PABPC1, KCTD12, EFTUD2, PCBP1, GLI3, CSE1L, HSP90AA4P, CAND1, DCAF7, PHKB, SYNCRIP, PSMD6, PLIN3, APEH,
PKIB, GNAL, XPO7, NUCLEOLIN, COPB2, ALAD, LRRC8C, ADCY6, PTK2B, PRMT5, ADCY4, IPO7, HNRNPH1, TPRKB, ACTN4, SLC3A2, PPP1CB, GNAO1, CREB3L1, GLI2, ACTN2, SLC25A12, CCT8, RNH1, GFPT1,
GRK3, AARS1, KCNJ11, TNP2, SNAP25, MYO1E, PRKACG, NONO, ESYT1, MCM4, EXOC5, ITGB2, EIF4A2, UQCRC2, CDK5RAP2, AKAP7, OLA1, COPE, TUBB1, BZW2, SURF4, TPP1, ACTR2, EEF1G, SERPINB8,
JAK2, IKBKB, CACNB1, DHX9, PRKAG1, HNRNPD, CARS1, CREB1, UBC, KCNG2, FYN, HSP90AB4P, COPB1, CREB3, ATP2B4, CREB3L2, NOMO1, AKAP11, DHCR24, DNM1, PRKAR1B, KLC1, PSMD7, CCT5, KCNS3,
DNM3, ACOT8, CKAP4, M6PR, SLC25A13, XRCC5, CLTC, PDIA6, HEATR3, CYRIB, ABCD1, CAPZA1, RBBP4, ADCY7, VAMP8, EIF4G1, GSK3A, GRM3, HSPD1, HSP90AA1, PSMC4, GPKOW, ATAD3C, ATXN10, CACNA1E,
ATP2A1, STX3, IDH2, CNOT3, DPYSL2, TUFM, PSMD1, AFG3L2, PALM2AKAP2, ARPC1B, PPP2R2A, CLGN, XRCC4, ERLIN1, KCNK9, CTPS1, TMPO, UBA1, PSMD2, OGDHL, SERPINH1, HSP90AA2P, ILKAP, KHSRP, PRKCD,
PRKDC, ATP4A, PABPC3, IKBKG, COPG2, DNM1L, MOGS, CREB3L3
